Organism: Homo sapiens
Source: Enrichr library Rare Diseases AutoRIF ARCHS4 Predictions
Set type: genes associated with a disease
Resource: https://amp.pharm.mssm.edu/geneshot/

Genes (200):
ACP2, C1QA, LGMN, PLEKHM2, LGALS9, TBC1D9B, TPCN1, GNAI2, FCGRT, VAC14, OSGIN1, SLCO2B1, HEXB, FAM20C, SLC66A2, MAPKAPK2, METRNL, CTSD, ENG, PPP1R12C, UAP1L1, TNIP1, RAB5C, RP11-295K3.1, DPP7,
LRP1, AMDHD2, CYP27A1, TPRA1, PLXNB2, TREM2, SEMA6B, TMEM127, TMEM51, GRAMD1A, GRINA, TNFRSF1B, SLC43A2, SLC8B1, CMKLR1, SLC15A3, TSPAN4, MINK1, LILRB4, CCR1, IER3, TICAM1, GAK, EMILIN2, CST3,
IRF5, RNF19B, RNASE1, DOT1L, INF2, PNPLA6, FTH1, SPSB1, ARHGEF10L, PLEKHO2, SIRPA, CTSA, CD4, FOLR2, RAB35, TNFRSF14, TNFAIP2, PLXND1, SQSTM1, CCRL2, ICAM1, ARHGAP31, PIM3, ATP6AP1, TMEM259,
LAMP1, MOB3C, KIAA0930, TMBIM1, C3AR1, OSCAR, NR1H3, DRAM1, GAA, CLPTM1, CTSH, ABCD1, FUCA1, LILRB2, PLD3, ARSA, SBNO2, CD14, C1QC, TNS3, TTYH3, OGFR, CD163, CD84, RAB20,
PFKFB3, LILRB5, UNC93B1, IFI30, FOSL2, IFNGR2, SIGLEC9, FLVCR2, ARL8A, TFE3, NINJ1, PPARD, CXCL16, NFKBIE, CTSZ, PI4K2A, SPHK1, HMOX1, SQOR, PIK3R5, CSF1R, PLA2G7, WBP2, MSC, PKD2L1,
ZC3H12A, TMEM63B, CEBPB, RAB7B, GM2A, CHMP4B, CTSB, AP1B1, RASSF4, SLC49A3, TNFSF13, TPP1, MAN2C1, ARHGEF11, TYMP, ANAPC2, ACP5, RELB, CD68, SIGLEC1, CCR5, VSIG4, RNH1, MGAT1, NFKB2,
AP5Z1, NUCB1, CD81, CTSL, GNS, SDS, ABR, MMP19, AMPD3, EHD1, SLC38A10, USF2, NPC2, FTL, TCIRG1, CREG1, MAFG, WDR81, GRN, PILRA, SLC26A11, CAPG, ZSWIM8, PLAUR, TOM1,
MYO9B, MAN2B1, RAPGEF1, SRC, PSAP, NAGLU, MMP9, GPR84, SLC2A6, LHFPL2, ARHGEF2, AP5B1, ARAP1, NPL, STAB1, SDF4, CLCN7, FURIN, MAP3K11, GRAMD4, TRPM2, HEXA, FPR3, BCL3, ABHD12

Gene set: Ceroid lipofuscinosis neuronal 7
